alpha DNA polymerase:primase complex
Candida albicans SC5314, Gene Ontology annotations

A complex of four polypeptides, comprising large and small DNA polymerase alpha subunits and two primase subunits, which are capable of catalyzing the synthesis of an RNA primer on the lagging strand of replicating DNA and the subsequent synthesis of a small stretch of DNA. The smaller of the two primase subunits alone can catalyze oligoribonucleotide synthesis.

Identifier: GO:0005658
Synonyms: DNA polymerase alpha:primase complex; heterotetrameric polymerase alpha holoenzyme
Parent terms: is a DNA polymerase complex; is a nuclear DNA-directed RNA polymerase complex; part of nuclear replisome
Aspect: cellular component
Evidence codes: IBA biological aspect of ancestor

Genes annotated directly: part of, IBA (4):
PRI2, CAALFM_C107490CA, CAALFM_C505350WA, POL1
